compound 30 [PMID: 37057760]
Homo sapiens, Probes & Drugs

Targets (15):
- HDAC6 (histone deacetylase 6): inhibitor; biochemical pActivity 8.16
- TYK2 (tyrosine kinase 2): inhibitor; biochemical pActivity 6.11
- HDAC2 (histone deacetylase 2): biochemical pActivity 6.52
- HDAC1 (histone deacetylase 1): cellular pActivity 9.37
- JAK3 (Janus kinase 3): inhibitor; biochemical pActivity 6.02
- HDAC7 (histone deacetylase 7): cellular pActivity 9.7
- HDAC4 (histone deacetylase 4): cellular pActivity 9.7
- HDAC11 (histone deacetylase 11): biochemical pActivity 6.03
- HDAC9 (histone deacetylase 9): cellular pActivity 9.7
- HDAC10 (histone deacetylase 10): inhibitor; biochemical pActivity 6.9
- JAK2 (Janus kinase 2): inhibitor; biochemical pActivity 8.08
- HDAC3 (histone deacetylase 3): inhibitor; biochemical pActivity 7.13
- HDAC8 (histone deacetylase 8): cellular pActivity 9.7
- HDAC5 (histone deacetylase 5): cellular pActivity 9.7
- JAK1 (Janus kinase 1): inhibitor; biochemical pActivity 7.39
